Organism: Homo sapiens
Source: Harmonizome dataset HMDB Metabolites of Enzymes
Set type: metabolite
Association: protein-metabolite associations by manual literature curation
Measurement: association by literature curation

Genes (34):
- P4HB (prolyl 4-hydroxylase subunit beta)
- DGAT1 (diacylglycerol O-acyltransferase 1)
- PLB1 (phospholipase B1)
- DGAT2 (diacylglycerol O-acyltransferase 2)
- APOA1 (apolipoprotein A1)
- MTTP (microsomal triglyceride transfer protein)
- PNLIPRP1 (pancreatic lipase related protein 1)
- PNLIPRP2 (pancreatic lipase related protein 2 (gene/pseudogene))
- CEL (carboxyl ester lipase)
- PNPLA3 (patatin like domain 3, 1-acylglycerol-3-phosphate O-acyltransferase)
- SLC27A1 (solute carrier family 27 member 1)
- CPT2 (carnitine palmitoyltransferase 2)
- LIPA (lipase A, lysosomal acid type)
- MGLL (monoglyceride lipase)
- APOA4 (apolipoprotein A4)
- MOGAT3 (monoacylglycerol O-acyltransferase 3)
- LPL (lipoprotein lipase)
- MOGAT2 (monoacylglycerol O-acyltransferase 2)
- CPT1B (carnitine palmitoyltransferase 1B)
- CETP (cholesteryl ester transfer protein)
- PNLIP (pancreatic lipase)
- PNPLA4 (patatin like domain 4, phospholipase and triacylglycerol lipase)
- APOA5 (apolipoprotein A5)
- APOC3 (apolipoprotein C3)
- CD36 (CD36 molecule (CD36 blood group))
- APOB (apolipoprotein B)
- MOGAT1 (monoacylglycerol O-acyltransferase 1)
- CES1 (carboxylesterase 1)
- LIPE (lipase E, hormone sensitive type)
- LIPG (lipase G, endothelial type)
- LIPC (lipase C, hepatic type)
- CPT1A (carnitine palmitoyltransferase 1A)
- LIPF (lipase F, gastric type)
- APOE (apolipoprotein E)

Set: TG(15:0/20:4(8Z,11Z,14Z,17Z)/18:4(6Z,9Z,12Z,15Z))
Link: http://www.hmdb.ca/metabolites/HMDB43708
